Organism: Homo sapiens
Source: miEAA, NPInter mature

microRNAs (2):
hsa-miR-331-3p, hsa-miR-769-3p

microRNA set: GSE1
